# protein localization to photoreceptor outer segment (GO:1903546)

Organism: Mus musculus
Source: miEAA, GO Annotations indirect mature

microRNAs (28):
mmu-let-7b-5p, mmu-miR-10a-5p, mmu-miR-10b-5p, mmu-miR-1195, mmu-miR-1199-5p, mmu-miR-139-5p, mmu-miR-149-5p, mmu-miR-181a-5p, mmu-miR-19b-3p, mmu-miR-223-3p, mmu-miR-298-5p, mmu-miR-3082-5p, mmu-miR-3089-5p, mmu-miR-3094-5p, mmu-miR-329-3p, mmu-miR-339-5p, mmu-miR-362-3p, mmu-miR-376c-3p, mmu-miR-466g, mmu-miR-493-3p, mmu-miR-5135, mmu-miR-574-5p, mmu-miR-665-3p, mmu-miR-706, mmu-miR-709,
mmu-miR-760-3p, mmu-miR-804, mmu-miR-883a-5p
